Organism: Homo sapiens
Source: DSigDB
Evidence: kinase inhibitor profiling, RBC panel

Targets (2):
- ERBB2 (erb-b2 receptor tyrosine kinase 2): 13.83% of control activity at 0.5uM
- EGFR (epidermal growth factor receptor): 2.02% of control activity at 0.5uM

Compound: Compound 56
